Organism: Homo sapiens
Source: miEAA, NPInter mature

microRNAs (2):
- hsa-miR-151a-3p
- hsa-miR-151b

microRNA set: CENPJ
